# MP:0011697 vacuolated lens

Organism: Mus musculus
Source: Enrichr library MGI Mammalian Phenotype 2017
Set type: genes associated with a phenotype

Genes (16):
Adam17, Bcar3, Cdkn1c, Col4a1, Col4a2, Cryaa, Cryga, Crygd, Cryge, Ercc2, Foxe3, Gja8, Lim2, Mip, Mitf, Nhs
